# MAPK6

Organism: Homo sapiens
Source: miEAA, miRTarBase mature

microRNAs (75):
- hsa-miR-5696
- hsa-miR-499b-5p
- hsa-miR-3662
- hsa-miR-4304
- hsa-let-7a-5p
- hsa-miR-4307
- hsa-miR-664b-3p
- hsa-miR-1293
- hsa-miR-10a-3p
- hsa-let-7e-5p
- hsa-miR-4458
- hsa-miR-664a-3p
- hsa-miR-128-3p
- hsa-miR-19b-1-5p
- hsa-let-7i-5p
- hsa-miR-2052
- hsa-let-7b-5p
- hsa-miR-4715-3p
- hsa-miR-579-3p
- hsa-miR-5011-5p
- hsa-let-7d-5p
- hsa-miR-202-3p
- hsa-miR-548u
- hsa-miR-4500
- hsa-miR-8076
- hsa-miR-100-5p
- hsa-miR-363-5p
- hsa-miR-3177-5p
- hsa-let-7f-5p
- hsa-miR-3920
- hsa-miR-302a-5p
- hsa-miR-26b-5p
- hsa-miR-6787-3p
- hsa-miR-8087
- hsa-miR-153-5p
- hsa-miR-1297
- hsa-miR-3115
- hsa-miR-26a-5p
- hsa-let-7g-5p
- hsa-miR-99a-5p
- hsa-miR-3064-3p
- hsa-miR-3646
- hsa-miR-4465
- hsa-miR-5697
- hsa-miR-577
- hsa-miR-7161-5p
- hsa-miR-4483
- hsa-miR-15a-5p
- hsa-miR-98-5p
- hsa-miR-6813-3p
- hsa-miR-6756-5p
- hsa-miR-1277-5p
- hsa-miR-1252-3p
- hsa-miR-4643
- hsa-miR-4776-3p
- hsa-miR-29a-5p
- hsa-miR-4724-3p
- hsa-miR-3942-3p
- hsa-miR-19b-2-5p
- hsa-miR-190a-3p
- hsa-miR-3200-3p
- hsa-miR-3935
- hsa-miR-6766-5p
- hsa-miR-329-3p
- hsa-miR-511-3p
- hsa-miR-3941
- hsa-miR-8485
- hsa-miR-19a-5p
- hsa-miR-4789-5p
- hsa-miR-4494
- hsa-miR-1250-3p
- hsa-miR-603
- hsa-miR-362-3p
- hsa-miR-6745
- hsa-let-7c-5p
